GO term: SOSS complex
Species: Macaca mulatta
Database: Gene Ontology annotations
Description: A protein complex that functions downstream of the MRN complex to promote DNA repair and the G2/M checkpoint. The SOSS complex associates with single-stranded DNA at DNA lesions and is composed of SOSS-B (SOSS-B1/OBFC2B or SOSS-B2/OBFC2A), SOSS-A/INTS3 and SOSS-C/C9orf80.
Identifier: GO:0070876
Parent terms: is a nuclear protein-containing complex
Aspect: cellular component
Evidence codes: IBA biological aspect of ancestor; IEA electronic annotation

Genes annotated directly (5):
- INIP (INTS3 and NABP interacting protein): part of, IEA; IBA
- NABP1 (nucleic acid binding protein 1): part of, IEA; IBA
- A0A1D5QVW9: part of, IBA; IEA
- INTS3 (integrator complex subunit 3): part of, IEA
- NABP2 (nucleic acid binding protein 2): part of, IBA; IEA
